Organism: Sus scrofa
Source: Gene Ontology annotations
Aspect: biological process
Evidence codes: IEA electronic annotation

Genes annotated directly (1):
- BNIPL (BCL2 interacting protein like): involved in, IEA

Further genes annotated to more specific terms (1):
- RFTN1 (raftlin, lipid raft linker 1)

GO term: regulation of growth rate
Any process that modulates the rate of growth of all or part of an organism.
Identifier: GO:0040009
Parent terms: is a regulation of growth
Child terms with annotated genes: positive regulation of growth rate (1)
